Organism: Escherichia coli K-12
Source: Gene Ontology annotations
Aspect: biological process
Evidence codes: EXP inferred from experiment; IDA direct assay; IEA electronic annotation; IMP mutant phenotype

Genes annotated directly (3):
- mdtI: involved in, IEA
- mdtJ: involved in, IEA
- potD: acts upstream of or within, IDA PMID:1939142; EXP PMID:8366082; IMP PMID:8366082

Further genes annotated to more specific terms (5):
potA potB potC potH ydcU

GO term: spermidine transport
The directed movement of spermidine, N-(3-aminopropyl)-1,4-diaminobutane, a polyamine formed by the transfer of a propylamine group from decarboxylated S-adenosylmethionine to putrescine, into, out of or within a cell, or between cells, by means of some agent such as a transporter or pore.
Identifier: GO:0015848
Parent terms: is a polyamine transport
Child terms with annotated genes: spermidine transmembrane transport (8)
